Rv0681 iModulon
Mycobacterium tuberculosis H37Rv, iModulonDB, dataset modulome

Regulator: Rv0681
Function: Transcription with previously unknown function, regulates core fatty acid response
Category: Unknown Function
Overlap with the known regulon: precision 70%, recall 59%
Method: independent component analysis of an RNA expression compendium
Expression variance explained: 1.16%

Member genes:
- Rv1894c: hypothetical protein [Function unknown]
- fadD18 (Rv3513c): fatty-acid--CoA ligase FadD18 [Lipid transport and metabolism]
- fadD19 (Rv3515c): acyl-CoA synthetase [Lipid transport and metabolism]
- echA19 (Rv3516): enoyl-CoA hydratase EchA19 [Lipid transport and metabolism]
- kshA (Rv3526): 3-ketosteroid-9-alpha-monooxygenase oxygenase subunit [Inorganic ion transport and metabolism]
- Rv3527: hypothetical protein
- Rv3529c: hypothetical protein [Function unknown]
- Rv3530c: oxidoreductase [Lipid transport and metabolism]
- Rv3531c: hypothetical protein [Function unknown]
- PPE62 (Rv3533c): PPE family protein PPE62 [Cell motility]
- hsaF (Rv3534c): 4-hydroxy-2-oxovalerate aldolase [Amino acid transport and metabolism]
- hsaG (Rv3535c): acetaldehyde dehydrogenase [Secondary metabolites biosynthesis, transport, and catabolism]
- hsaE (Rv3536c): hydratase [Secondary metabolites biosynthesis, transport, and catabolism]
- kstD (Rv3537): 3-oxosteroid 1-dehydrogenase [Energy production and conversion]
- Rv3538: dehydrogenase [Lipid transport and metabolism]
- Rv3541c: hypothetical protein [Lipid transport and metabolism]
- Rv3542c: hypothetical protein [Function unknown]
- fadE29 (Rv3543c): acyl-CoA dehydrogenase FadE29 [Lipid transport and metabolism]
- cyp125 (Rv3545c): steroid C26-monooxygenase [Secondary metabolites biosynthesis, transport, and catabolism]
- fadA5 (Rv3546): acetyl-CoA acetyltransferase FadA [Lipid transport and metabolism]
- nat (Rv3566c): arylamine N-acetyltransferase [Secondary metabolites biosynthesis, transport, and catabolism]
- Rv3566A: hypothetical protein
- hsaB (Rv3567c): flavin-dependent monooxygenase reductase subunit HsaB [Function unknown]
- hsaC (Rv3568c): extradiol dioxygenase [Amino acid transport and metabolism]
- hsaD (Rv3569c): 4,5-9,10-diseco-3-hydroxy-5,9,17-trioxoandrosta-1(10),2-diene-4-oate hydrolase [Lipid transport and metabolism]
- hsaA (Rv3570c): flavin-dependent monooxygenase oxygenase subunit HsaA [Lipid transport and metabolism]
- kstR (Rv3574): HTH-type transcriptional regulator KstR [Transcription]
